Organism: Homo sapiens
Source: Alliance of Genome Resources disease annotations
Evidence codes: IDA direct assay; IEA electronic annotation

Associated genes (25):
- FOXP3 (forkhead box P3): marker via orthology, IEA based on Foxp3 (Rno)
- CAV1 (caveolin 1): marker via orthology, IEA based on Cav1 (Rno)
- CD40 (CD40 molecule): implicated via orthology, IEA based on Cd40 (Rno)
- HMGB1 (high mobility group box 1): marker via orthology, IEA based on Hmgb1 (Rno)
- CCL2 (C-C motif chemokine ligand 2): marker via orthology, IEA based on Ccl2 (Rno)
- REG3G (regenerating family member 3 gamma): marker via orthology, IEA based on Reg3b (Rno)
- IL13 (interleukin 13): implicated via orthology, IEA based on Il13 (Rno)
- ICAM1 (intercellular adhesion molecule 1): marker via orthology, IEA based on Icam1 (Rno)
- IL6 (interleukin 6): implicated via orthology, IEA based on Il6 (Rno)
- CASP3 (caspase 3): marker via orthology, IEA based on Casp3 (Rno)
- MYH6 (myosin heavy chain 6): implicated, IDA PMID:10199887
- PPARG (peroxisome proliferator activated receptor gamma): marker via orthology, IEA based on Pparg (Rno)
- CAV2 (caveolin 2): marker via orthology, IEA based on Cav2 (Rno)
- RPS6 (ribosomal protein S6): implicated via orthology, IEA based on Rps6 (Rno)
- SIRT1 (sirtuin 1): marker via orthology, IEA based on Sirt1 (Rno)
- AGER (advanced glycosylation end-product specific receptor): marker via orthology, IEA based on Ager (Rno)
- HSPA5 (heat shock protein family A (Hsp70) member 5): marker via orthology, IEA based on Hspa5 (Rno)
- HAMP (hepcidin antimicrobial peptide): marker via orthology, IEA based on Hamp (Rno)
- GRK2 (G protein-coupled receptor kinase 2): marker via orthology, IEA based on Grk2 (Rno)
- CD28 (CD28 molecule): implicated via orthology, IEA based on Cd28 (Rno)
- IL10 (interleukin 10): marker via orthology, IEA based on Il10 (Rno)
- KCNA5 (potassium voltage-gated channel subfamily A member 5): marker via orthology, IEA based on Kcna5 (Rno)
- REG3A (regenerating family member 3 alpha): marker via orthology, IEA based on Reg3b (Rno)
- RORC (RAR related orphan receptor C): marker via orthology, IEA based on Rorc (Rno)
- FGL2 (fibrinogen like 2): marker via orthology, IEA based on Fgl2 (Rno)

Disease: autoimmune myocarditis
An autoimmune disease of cardiovascular system that is characterized by inflammation of the heart muscle.
Identifier: DOID:0080767
Parent terms: is a autoimmune disease of cardiovascular system; is a myocarditis
